Organism: Macaca mulatta
Source: Gene Ontology annotations
Aspect: biological process
Evidence codes: IEA electronic annotation

Genes annotated directly (1):
- ERBB4 (erb-b2 receptor tyrosine kinase 4): involved in, IEA

Further genes annotated to more specific terms (3):
SLIT2, ROBO1, WNT5A

GO term: olfactory bulb interneuron differentiation
The process in which a neuroblast acquires specialized features of an interneuron residing in the olfactory bulb.
Identifier: GO:0021889
Parent terms: is a central nervous system neuron differentiation; part of olfactory bulb development
Child terms with annotated genes: olfactory bulb interneuron development (3)
